Organism: Mus musculus
Source: Alliance of Genome Resources disease annotations
Evidence codes: IEA electronic annotation

Associated genes (1):
- Knl1 (kinetochore scaffold 1): implicated via orthology, IEA based on KNL1 (Hsa)

Disease: primary autosomal recessive microcephaly 4
A primary autosomal recessive microcephaly that has material basis in homozygous or compound heterozygous mutation in the KNL1 gene on chromosome 15q15.
Identifier: DOID:0070291
Synonyms: CASC5 & KNL1-RELATED DISORDERS; MCPH4
Parent terms: is a autosomal recessive primary microcephaly
